Organism: Gallus gallus
Source: Gene Ontology annotations
Aspect: biological process
Further genes annotated only to more specific terms: 455
Evidence codes: IBA biological aspect of ancestor; IDA direct assay; IEA electronic annotation; IMP mutant phenotype; ISA sequence alignment; ISS sequence or structural similarity; TAS traceable author statement

Genes annotated directly (10):
- PTEN (phosphatase and tensin homolog): involved in, IBA; IEA
- PUM1 (pumilio RNA binding family member 1): involved in, ISS
- TGFB2 (transforming growth factor beta 2): involved in, ISA PMID:10401723
- TXLNG (taxilin gamma): involved in, IBA; IEA
- SH2D6 (SH2 domain containing 6): involved in, TAS PMID:18245482
- A0A8V1AGZ7: involved in, IEA; IBA
- ANKRD1 (ankyrin repeat domain 1): involved in, IMP (occurs in skeletal muscle myoblast) PMID:24644428
- GPER1 (G protein-coupled estrogen receptor 1): involved in, IBA; IEA
- APOA1 (apolipoprotein AI): involved in, IMP PMID:26549235
- SRC (SRC proto-oncogene, non-receptor tyrosine kinase): involved in, IDA PMID:1717492

Genes annotated directly: involved in, IEA (95):
A0A8V0YYW8, A0A8V0ZAD4, ABL1, ACTL6A, ACTR5, ACTR8, ADARB1, ATM, BOP1, BRD8, CABLES1, CABLES2, CCNF, CCNK, CDC2L1, CDK1, CDK12, CDK13, CDK14, CDK15, CDK17, CDK18, CDK19, CDK2, CDK3,
CDK8, CDK9, CDKL1, CDKL2, CDKL5, CDKN1A, CDKN1B, CDKN1C, CTBP1, DAB2IP, DOT1L, DR1, EP400, EPC2, FAP, FIGNL1, FZD9, GADD45A, GADD45G, GAS1, GLTSCR2, GRK5, ING3, ING4, INHA,
INO80, INO80C, INO80D, IRF1, JADE1, KAT14, KAT2A, KHDRBS1, LOC101751545, MASTL, MBIP, MCRS1, MDM2, MDM4, MOK, MRGBP, NF2, NFRKB, PCLAF, POU4F1, PRCC, PTPRC, RACK1, RB1, RBL1,
RBL2, RGCC, SIRT2, STAT3, TADA2A, TADA3, TARDBP, TFDP1, TFDP2, TRNP1, UHMK1, USP16, VPS72, WDR12, YEATS2, YEATS4, YY2, ZBTB49, ZNF703, ZZZ3

Genes annotated directly: involved in, IBA (13):
BIRC8 CDK7 COPS5 BIRC2 A0A8V1AFM6 CAMKK2 TRAF7 CSNK2A1 BIRC7 JUND LIN9 TSC2 JUN

Genes annotated directly: involved in, IEA; ISS (5):
BAP1, DTL, HSP90AB1, MYOG, PHACTR4

GO term: regulation of cell cycle
Any process that modulates the rate or extent of progression through the cell cycle.
Identifier: GO:0051726
Synonyms: cell cycle modulation; cell cycle regulation; control of cell cycle progression; modulation of cell cycle progression; regulation of cell cycle progression; regulation of progression through cell cycle
Parent terms: is a regulation of cellular process
Regulates: regulates cell cycle
Child terms with annotated genes: regulation of mitotic cell cycle (262); regulation of cell cycle process (402); negative regulation of cell cycle (194); positive regulation of cell cycle (165); regulation of meiotic cell cycle (26)
